E2F5 (E2F transcription factor 5)
Homo sapiens, ChEA3 tissue library, prostate

Content: genes co-expressed with the factor in samples of this tissue

Co-expressed genes (300):
PLG, SLC26A7, SDS, ADGRG2, HP, HPX, ST18, TF, C8A, RBP4, APOA2, CREB3L3, APCS, RP11-690G19.4, CDH17, CPB2, SCRT1, ZNF623, LBP, F9, ITIH2, APOH, RP11-16E18.1, ITIH1, CRP,
ALDOB, TPD52, TM4SF4, AFM, BPIFA4P, FGL1, TFAP2B, ACTL6B, C3P1, FGG, VTN, APOC3, FABP1, AHSG, FGB, G6PC1, BAAT, SI, CYP3A4, CPLX2, FABP7, FGA, RP4-608O15.3, C9, F2,
WDR97, SCG3, KNG1, TAT, SERPINC1, SLCO5A1, PCK1, GC, ACSBG1, PGGHG, PROC, ITIH3, SERPINA1, HAO1, ATP6V1C1, HAL, CYP8B1, C8B, SCRT2, IGFBP1, CFHR2, SNAP25, APOC4-APOC2, ANGPTL8, STAC2,
OTUD6B, PAH, HILPDA, AMBP, HRG, APOA4, TERF1, AGXT, SULT1C5P, SLCO1B1, GYS2, UNC13A, ITIH4, CYP2C8, NDUFAF6, SLC2A2, EMC2, GDAP1, OTC, CCDC74B, SERPINA6, SLC22A7, CYP2E1, C4BPA, MUC16,
SLC25A47, APOB, NAPB, TATDN1, SEZ6, ODAD1, SERPINA10, PRAP1, SYBU, CNTFR, AZIN1, SCGB1D2, BHMT, RIMS2, APOC2, SCGB1D1, PKHD1, ABCB4, RP11-404G16.2, SLC17A4, STAU2, SULT2A1, CTNNA2, CEP44, ORM2,
NRBP2, AC000367.1, DNAH14, SOAT1, FOXJ1, RP11-771F20.1, SCGB2B2, ZNF548, CADPS, RUNDC3A, ASGR1, LCN15, UGT1A3, SPATA17, TMEM65, TRAM1, RP11-453N18.1, ZNF799, SCN8A, MBL2, APOA5, IGFL4, CCDC102B, RP11-5A11.2, AGT,
BPIFB2, RNF19A, CPN2, SPATA6L, MRPS28, ZNHIT3, TMEM67, RP11-5A11.1, LPA, RP11-191H23.1, ASGR2, GPR137C, SLC25A53, NGLY1, NPAP1, RMDN1, RAB39A, SCN1A, PCBP3, AR, AKR1C4, TRIM33, TTC34, TEX35, PRLR,
CCDC74A, ZNF85, KHDC4, CCT6A3P, HNF4G, TFR2, DCAF13, DELEC1, NOS1AP, CYSLTR2, ZNF525, CTD-2311M21.2, CFHR5, EFHC1, RP11-226E21.4, SIGLEC15, SLC13A5, CHRNB2, SLC35A3, UNC79, IFNW1, AC024560.3, TMPRSS3, AP3B2, ZNF250,
LRRCC1, DNAH2, TUNAR, IRAK1BP1, ZNF585A, ARG1, ZNF442, CDH6, ANKRD46, ZNF529, DNAI1, KCNH6, RGR, TMC2, MYSM1, CCDC66, SYCP2, VLDLR, ZNF616, GRIA1, MRE11, ZNF441, ZNF283, ASPA, POU5F2,
ZNF124, FBXO24, MED17, LHFPL5, CFC1, SERPINA4, PROX1, TRDMT1, HYCC2, IGHV3-22, WHAMMP2, AP002962.1, ACTR3C, CFL1P1, LIN28A, CTD-2554C21.2, AADAC, CEP83, RP11-386I23.1, SLC1A6, GDAP2, CNTLN, NUGGC, SGK2, PAG1,
PUS7L, NXNL2, ZNF813, TBC1D32, HNF4A, GVQW1, ZNF37A, PGBD2, ZNF564, ZZZ3, SLC4A8, ELOC, ART4, OPRM1, A1BG, ORC2, LCLAT1, RP11-484L7.1, SLC30A7, DNAL1, ZNF225, LRRC19, TPM3P9, ZNF619, CFHR3,
CTD-2245F17.3, KMO, LRTM2, CFHR1, RNF139, ZNF626, RP11-15J10.8, MTSS1, TIGD1, CCDC171, NBPF3, RP11-484L7.2, VNN3P, TESPA1, ZNF284, PPHLN1, ZFP14, NAA25, CRLF3, PDIA2, RP11-157K17.5, ZNF638, ZNF675, ZNF326, ESRRG
